negative regulation of organ growth
Homo sapiens, miEAA, miRPathDB GO Biological process mature

microRNAs (20):
hsa-miR-17-3p, hsa-let-7c-5p, hsa-miR-518c-3p, hsa-miR-34a-5p, hsa-miR-543, hsa-miR-19b-3p, hsa-let-7a-5p, hsa-miR-130a-3p, hsa-miR-205-5p, hsa-miR-7159-5p, hsa-miR-34c-5p, hsa-miR-204-5p, hsa-miR-196b-5p, hsa-miR-21-5p, hsa-miR-22-3p, hsa-miR-130b-3p, hsa-miR-206, hsa-miR-135a-5p, hsa-miR-19a-3p, hsa-miR-221-3p
